microRNA set: ADP-specific glucokinase activity (GO:0043843)
Species: Homo sapiens
Database: miEAA, GO Annotations indirect mature

microRNAs (5):
- hsa-miR-1-3p
- hsa-miR-24-3p
- hsa-miR-26b-5p
- hsa-miR-30a-5p
- hsa-miR-769-5p
